Organism: Homo sapiens
Source: ChEA3 tissue library, urinary
Content: genes co-expressed with the factor in samples of this tissue

Co-expressed genes (300):
GSTCD, SLC10A7, ZBTB11, USP37, GPATCH11, HSPA4L, CEP97, APPL1, ZGRF1, AFG2A, ZMYM1, GUF1, CDC73, EXOC8, EFCAB7, NEK4, USP24, TSLIG2, STRN, GPR75, ZNF644, PHKA1P1, AURKAP1, TASOR, CEP135,
ZRANB3, ASTE1, RP11-10L12.2, AL365181.1, NSUN3, DBR1, WDR26, ASB14, KIF1B, OSBPL11, ZNF654, U2SURP, ATF2, AC007256.5, CLCC1, OTUD4, KPNA1, SPRTN, SDE2, TEC, METTL14, LARP1B, TPR, ARMC8, FBXO45,
B3GALNT2, RP11-366M4.11, SRBD1, ADCY10, MYSM1, PP2D1, DCAF17, LRRIQ3, C3orf49, MIER1, PRMT9, RBM45, RP5-864K19.6, ZNF280C, ANAPC1P1, RP11-767N6.2, AC005042.2, APOBEC4, CD160, WDR5B, WDR17, RP11-201O14.1, RAB33B, PTPN4, PDIK1L,
VDAC1P13, ZZZ3, SFMBT1, CFAP276, SPAST, LDHAP2, LRRC39, PABPC1P1, RP11-451F14.1, AC010886.2, RP11-608O8.2, GNPDA2, GTF3C3, INTS7, PIK3R4, RP11-214J9.1, NFXL1, FLACC1, DNAI3, EEF1A1P32, AC073052.1, ZNF684, RAB6C, SETP10, CBX5P1,
MAP3K2, RBMXL1, NAA15, ST7L, CCDC18, NBPF2P, NAP1L4P1, ZSCAN20, OPA1, TRMT13, ZNF2, CSDE1, R3HDM1, AC012513.4, RP11-216N14.7, LIN9, GUSBP5, ORC2, PAPOLG, HTR5BP, SASS6, BOLA2P2, RP5-966M1.7, CLOCK, EIF2S2P5,
LEKR1, PDHA1P1, ZNF678, GORAB, AC021106.1, HNRNPA1P68, RP11-568G11.4, SELENOI, MAGI3, USP38, LCORL, GPR52, FASTKD1, DHX15, RPSAP16, EEF1B2P7, RP11-225N10.3, CCDC39, GCFC2, ATP1B1P1, DUTP1, ZMYM6, RP11-296O14.2, ZCCHC4, RBBP5,
RP11-397P13.6, PKN2, TSACC, DNAJC19P5, RP11-330C7.3, RP11-271C24.3, PRORSD1P, SCRN3, MCM8, TBC1D31, SMC6, RP11-430L17.1, HSP90AB2P, KLHL2P1, RP11-775J23.2, FIRRM, AGFG1, CENPL, BBS7, MRPS18AP1, RPE, CENPC, MARS2, ATR, RBM44,
KIF14, RANBP2, RPL5P4, AL356289.1, DUSP11, MORF4L1P1, HMGB3P14, HSPA8P19, PDC, AC097721.1, PRKD3, FCF1P7, MASP2, ANAPC1, STX19, SNX5P1, PDS5A, DNM3, FTH1P24, SPATA31H1, RP11-723O4.6, PIKFYVE, RPL7P14, MAB21L2, RP11-392O18.2,
TMEM33, SIKE1, FMO6P, MSH4, RP11-551G24.2, TIGD4, GEN1, RPL23AP36, UTP25, LNPK, TMPPE, KPNA4, RO60, RP11-17P16.2, HMGN1P8, TXNP6, DPRXP1, RP13-1056D16.2, NGLY1, RP11-315D13.1, ZBTB49, RP11-244H3.4, PDZD9, ROCK2, RLF,
STXBP3, HSPE1P27, HSPE1P13, NME9, RPL18AP7, RP11-390G14.1, TEDDM1, STIL, WDR47, UCHL5, ATG4C, IMPG2, OCLM, RP11-553D4.2, RP11-629F19.1, AHCTF1, RP11-50D9.4, TPM3P7, PHB1P12, WDR35, RP11-453E17.4, RPL6P2, UTP15, C4orf33, HAUS3,
RBL1, RP11-529H22.1, RP11-475E11.2, GAPVD1, FAM204BP, GMPS, SP3, PABPC4L, NONOP2, BCAS2P2, RP11-365D23.4, CAMKMT, RGPD8, HSPE1P25, EPHA6, ALS2, AL590235.1, RP11-536L3.4, AGPS, NAF1, FOXN2, ACVR1C, RP11-690I21.1, DUTP7, BLZF1,
RP11-212D19.4, ELOCP19, DCUN1D1, ARL6, RP1-39G22.4, AC069063.2, TBCAP3, ANKUB1, RAD18, MTND4P26, NPM1P29, UBE2V2P3, RP11-52I18.1, ASXL2, GAPDHP39, NDUFAF4P4, GAPDHP49, HMGB3P9, AC018463.4, ZFP69, RP11-71H17.1, AC073069.2, FNBP1P1, RP11-362F19.2, RP11-272L13.4

Transcription factor: LIN54 (lin-54 DREAM MuvB core complex component)
